Organism: Homo sapiens
Source: Harmonizome dataset GeneRIF Biological Term Annotations
Set type: biological term
Association: gene-biological term associations from literature-supported statements describing functions of genes
Measurement: association by literature curation

Genes (23):
MYO7A MYRIP BRAF RAB27A OCA2 TYR MYO5A SYNRG AP3D1 PMEL RAB7A NF1 SLC45A2 GPNMB TH JUN F2RL1 KIF13A MLANA DYNC1H1 MLPH BLOC1S2 HPS5

Set: melanosomes
